Organism: Caenorhabditis elegans
Source: WormEnrichr library GO Biological Process 2018
Set type: genes annotated to a Gene Ontology biological process

Genes (17):
atx-2, cdc-25.1, cdc-25.2, cdc-25.3, cdc-25.4, figl-1, gei-17, gen-1, npp-1, polh-1, prg-1, smk-1, spd-5, szy-20, uri-1, xpg-1, zyg-1

Gene list: positive regulation of mitotic cell cycle (GO:0045931)
